Gene list: EDC3
Organism: Saccharomyces cerevisiae
Source: YeastEnrichr library PPI Hubs BioGRID 2018
Set type: interaction partners of the named gene

Genes (52):
AIM4, CCT3, CRM1, CSE4, DCP1, DCP2, DHH1, DSE1, DSN1, EDC2, EDC3, FIR1, HHT1, HHT2, HIR3, HRR25, LSM1, LSM2, LSM3, LSM4, LSM8, MCK1, MET30, MMS22, MYO5,
NAM7, NUP157, PAT1, PBY1, PHO85, PUF3, RPL4A, RPP0, RPS28A, RPS28B, SBP1, SCD6, SCP160, SEF1, SKT5, SPT6, SRL2, SSB2, SSD1, TEF1, TEF2, TEM1, TMA108, TPK1, UBC,
URN1, XRN1
